Organism: Homo sapiens
Source: PanelApp Australia gene panels (green: diagnostic grade; amber: borderline; red: low evidence)

Genes on the panel (129):
- ADAM22 (ADAM metallopeptidase domain 22): green, (biallelic; Developmental and epileptic encephalopathy 61 (MIM#617933)) PMID:35373813
- ADGRG1 (adhesion G protein-coupled receptor G1): green, (biallelic; Polymicrogyria, bilateral frontoparietal	606854; Polymicrogyria, bilateral perisylvian	615752) PMID:16240336
- AIMP1 (aminoacyl tRNA synthetase complex interacting multifunctional protein 1): red, (biallelic; Pontocerebellar hypoplasia) PMID:30924036
- AMPD2 (adenosine monophosphate deaminase 2): green, (biallelic; Pontocerebellar hypoplasia, type 9, MIM# 615809) PMID:23911318 PMID:27066553
- ATAD3A (ATPase family AAA domain containing 3A): green, (biallelic; Pontocerebellar hypoplasia, hypotonia, and respiratory insufficiency syndrome, neonatal lethal (PHRINL SYNDROME), MIM# 618810) PMID:28549128
- ATG12 (autophagy related 12): green, (biallelic; ATG12-related neurodevelopmental disorder, MONDO:0700092) PMID:41895291
- ATL2 (atlastin GTPase 2): red, (monoallelic; Cerebellar ataxia, MONDO:0000437, ATL2-related)
- ATOH1 (atonal bHLH transcription factor 1): amber, (biallelic; Pontocerebellar hypoplasia MONDO:0020135, ATOH1-related) PMID:35518571
- AUTS2 (activator of transcription and developmental regulator AUTS2): amber, (monoallelic; Intellectual developmental disorder, autosomal dominant 26, MIM# 615834) PMID:17211639 PMID:27075013
- B3GALNT2 (beta-1,3-N-acetylgalactosaminyltransferase 2): green, (biallelic; Muscular dystrophy-dystroglycanopathy (congenital with brain and eye anomalies, type A, 11 615181) PMID:29791932
- BCL11A (BCL11 transcription factor A): green, (monoallelic; Dias-Logan syndrome, MIM# 617101) PMID:27453576 PMID:25979662
- BICD2 (BICD cargo adaptor 2): green, (both monoallelic and biallelic; Neurodevelopmental disorder, BICD2-related (MONDO#0700092)) PMID:35896821
- BLTP1 (bridge-like lipid transfer protein family member 1): green, (biallelic; Alkuraya-Kucinskas syndrome, MIM# 617822) PMID:29290337 PMID:30906834
- BRAT1 (BRCA1 associated ATM activator 1): green, (biallelic; Neurodevelopmental disorder with cerebellar atrophy and with or without seizures, MIM#618056) PMID:26483087 PMID:26494257
- BRF1 (BRF1 general transcription factor IIIB subunit): green, (biallelic; Cerebellofaciodental syndrome, MIM# 616202) PMID:25561519 PMID:25561519
- CA8 (carbonic anhydrase 8 (inactive)): green, (biallelic; Cerebellar ataxia and mental retardation with or without quadrupedal locomotion 3 613227) PMID:19461874
- CACNA1G (calcium voltage-gated channel subunit alpha1 G): green, (monoallelic; Spinocerebellar ataxia 42, early-onset, severe, with neurodevelopmental deficits	 618087) PMID:31217264
- CAMK2B (calcium/calmodulin dependent protein kinase II beta): green, (monoallelic; Mental retardation, autosomal dominant 54, MIM#	617799; microcephaly) PMID:32875707
- CASK (calcium/calmodulin dependent serine protein kinase): green, (other; Mental retardation and microcephaly with pontine and cerebellar hypoplasia, MIM# 300749)
- CDC40 (cell division cycle 40): red, (biallelic; Pontocerebellar hypoplasia, type 15, MIM#	619302; microcephaly) PMID:33220177
- CDK5 (cyclin dependent kinase 5): green, (biallelic; Lissencephaly 7 with cerebellar hypoplasia, MIM#	616342) PMID:25560765 PMID:32273484
- CDK5RAP3 (CDK5 regulatory subunit associated protein 3): amber, (biallelic; Neurodevelopmental disorder, MONDO:0700092, CDK5RAP3-related) PMID:42045457
- CEP55 (centrosomal protein 55): amber, (biallelic; Multinucleated neurons, anhydramnios, renal dysplasia, cerebellar hypoplasia, and hydranencephaly 236500) PMID:28264986 PMID:32100459
- CHMP1A (charged multivesicular body protein 1A): green, (biallelic; Pontocerebellar hypoplasia, type 8, MIM# 614961) PMID:23023333
- CHP1 (calcineurin like EF-hand protein 1): green, (biallelic; Spastic ataxia 9, autosomal recessive, OMIM #618438) PMID:29379881 PMID:32787936
- CLP1 (cleavage factor polyribonucleotide kinase subunit 1): green, (biallelic; Pontocerebellar hypoplasia, type 10, MIM# 615803) PMID:24766809 PMID:29307788
- COASY (Coenzyme A synthase): green, (biallelic; Neurodegeneration with brain iron accumulation 6	615643; Pontocerebellar hypoplasia, type 12	618266) PMID:30089828 PMID:27021474
- CRNKL1 (crooked neck pre-mRNA splicing factor 1): green, (monoallelic; Microcephaly, progressive, with simplified gyral pattern and cerebellar hypoplasia, MIM# 621436)
- CRPPA (CDP-L-ribitol pyrophosphorylase A): green, (biallelic; Muscular dystrophy-dystroglycanopathy (congenital with brain and eye anomalies), type A, 7	614643; Muscular dystrophy-dystroglycanopathy (limb-girdle), type C, ) PMID:22522420
- CWF19L1 (CWF19 like cell cycle control factor 1): green, (biallelic; Spinocerebellar ataxia, autosomal recessive 17	616127) PMID:25361784
- DDX3X (DEAD-box helicase 3 X-linked): amber, (other; Mental retardation, X-linked 102, MIM# 300958) PMID:26235985 PMID:30936465
- DDX41 (DEAD-box helicase 41): green, (biallelic; Inherited retinal dystrophy, MONDO:0019118, DDX41-related) PMID:41646732
- DKC1 (dyskerin pseudouridine synthase 1): green, (x-linked; Dyskeratosis congenita, X-linked	305000; Hoyeraal-Hreidarsson Syndrome) PMID:31269755 PMID:26951492
- EEFSEC (eukaryotic elongation factor, selenocysteine-tRNA specific): green, (biallelic; Neurodevelopmental disorder with progressive spasticity and brain abnormalities, MIM# 621102) PMID:39753114
- EXOSC1 (exosome component 1): red, (biallelic; Pontocerebellar hypoplasia, type 1F, MIM#	619304)
- EXOSC3 (exosome component 3): green, (biallelic; Pontocerebellar hypoplasia, type 1B, MIM# 614678) PMID:22544365 PMID:23284067
- EXOSC5 (exosome component 5): green, (biallelic; Cerebellar ataxia, brain abnormalities, and cardiac conduction defects, MIM#	619576; Short stature)
- EXOSC8 (exosome component 8): green, (biallelic; Pontocerebellar hypoplasia, type 1C, MIM# 616081) PMID:24989451
- EXOSC9 (exosome component 9): green, (biallelic; Pontocerebellar hypoplasia, type 1D 618065) PMID:29727687 PMID:30690203
- FKRP (fukutin related protein): green, (biallelic; Muscular dystrophy-dystroglycanopathy (congenital with brain and eye anomalies), type A, 5	613153; Muscular dystrophy-dystroglycanopathy (congenital with or wit) PMID:21293871
- FKTN (fukutin): amber, (biallelic; Muscular dystrophy-dystroglycanopathy (congenital with brain and eye anomalies), type A, 4	253800; Muscular dystrophy-dystroglycanopathy (congenital without men) PMID:25821721
- FOXP1 (forkhead box P1): red, (monoallelic; Mental retardation with language impairment and with or without autistic features, MIM# 613670) PMID:26633542 PMID:28741757
- FTH1 (ferritin heavy chain 1): green, (monoallelic; Neurodegeneration with brain iron accumulation 9, MIM# 620669) PMID:37660254
- FZD3 (frizzled class receptor 3): red, (unknown)
- GEMIN5 (gem nuclear organelle associated protein 5): green, (biallelic; Neurodevelopmental disorder with cerebellar atrophy and motor dysfunction, OMIM #	619333) PMID:34569062 PMID:33963192
- GMPPB (GDP-mannose pyrophosphorylase B): green, (biallelic; Muscular dystrophy-dystroglycanopathy (congenital with brain and eye anomalies), type A, 14 (MIM# 615350); Muscular dystrophy-dystroglycanopathy (congenital wit) PMID:30684953
- GPAA1 (glycosylphosphatidylinositol anchor attachment 1): green, (biallelic; Glycosylphosphatidylinositol biosynthesis defect 15, MIM# 617810) PMID:29100095 PMID:31353022
- GTF3C1 (general transcription factor IIIC subunit 1): amber, (biallelic; Neurodevelopmental disorder, MONDO:0700092, GTF3C1-related)
- GTF3C3 (general transcription factor IIIC subunit 3): green, (biallelic; Neurodevelopmental disorder with dysmorphic facies, brain anomalies, and seizures, MIM# 621201) PMID:28940097 PMID:28097321
- GTF3C5 (general transcription factor IIIC subunit 5): green, (biallelic; neurodevelopmental disorder MONDO:0700092, GTF3C5-related) PMID:38520561 PMID:35503477
- HEATR5B (HEAT repeat containing 5B): amber, (biallelic; Pontocerebellar hypoplasia MONDO:0020135, HEATR5B-related) PMID:33824466
- HHAT (hedgehog acyltransferase): green, (biallelic; Nivelon-Nivelon-Mabille syndrome 600092) PMID:24784881 PMID:30912300
- INPP4A (inositol polyphosphate-4-phosphatase type I A): green, (biallelic; Neurodevelopmental disorder with growth impairment, quadriparesis, and poor or absent speech, MIM# 621354)
- INTS8 (integrator complex subunit 8): red, (biallelic; Neurodevelopmental disorder with cerebellar hypoplasia and spasticity, MIM# 618572) PMID:28542170
- ITPR1 (inositol 1,4,5-trisphosphate receptor type 1): green, (both monoallelic and biallelic; Gillespie syndrome, MIM# 206700) PMID:27108797 PMID:31340402
- KAT5 (lysine acetyltransferase 5): amber, (monoallelic; Neurodevelopmental disorder with dysmorphic facies, sleep disturbance, and brain abnormalities (NEDFASB), MIM#619103; Severe global developmental delay) PMID:32822602
- KCNC3 (potassium voltage-gated channel subfamily C member 3): amber, (monoallelic; Spinocerebellar ataxia 13, MIM# 605259) PMID:16501573 PMID:25497598
- KIF26B (kinesin family member 26B): red, (monoallelic; Multiple congenital anomalies MONDO:0019042, KIF26B-related) PMID:30151950
- LARGE1 (LARGE xylosyl- and glucuronyltransferase 1): green, (biallelic; Muscular dystrophy-dystroglycanopathy (congenital with brain and eye anomalies), type A, 6	613154; Muscular dystrophy-dystroglycanopathy (congenital with impair) PMID:17878207 PMID:19067344
- MAB21L1 (mab-21 like 1): green, (biallelic; Cerebellar, ocular, craniofacial, and genital syndrome	618479) PMID:30487245
- MACF1 (microtubule actin crosslinking factor 1): green, (monoallelic; Lissencephaly 9 with complex brainstem malformation (MIM#618325)) PMID:30471716
- MAN2C1 (mannosidase alpha class 2C member 1): green, (biallelic; Congenital disorder of deglycosylation 2, MIM# 619775) PMID:35045343
- MAPK8IP3 (mitogen-activated protein kinase 8 interacting protein 3): green, (monoallelic; Neurodevelopmental disorder with or without variable brain abnormalities; NEDBA MONDO:0032755)
- MAST1 (microtubule associated serine/threonine kinase 1): green, (monoallelic; Mega-corpus-callosum syndrome with cerebellar hypoplasia and cortical malformations, MIM#	618273) PMID:30449657
- MED27 (mediator complex subunit 27): green, (biallelic; Neurodevelopmental disorder with spasticity, cataracts, and cerebellar hypoplasia, MIM# 619286) PMID:33443317
- MED29 (mediator complex subunit 29): amber, (biallelic; Pontocerebellar hypoplasia, MONDO:0020135, MED29-related)
- MFN2 (mitofusin 2): amber, (biallelic; Mitochondrial disease, MONDO:0044970, MFN2-related)
- MINPP1 (multiple inositol-polyphosphate phosphatase 1): green, (biallelic; Pontocerebellar hypoplasia, type 16, MIM# 619527) PMID:33257696
- MSL3 (MSL complex subunit 3): green, (x-linked; Basilicata-Akhtar syndrome, OMIM # 301032) PMID:33173220
- NOVA2 (NOVA alternative splicing regulator 2): green, (monoallelic; Neurodevelopmental disorder with or without autistic features and/or structural brain abnormalities, OMIM #618859)
- NUDCD2 (NudC domain containing 2): amber, (biallelic; Multiple congenital anomalies (MONDO:0019042), NUDCD2-related) PMID:37272762
- OPHN1 (oligophrenin 1): green, (x-linked; Mental retardation, X-linked, with cerebellar hypoplasia and distinctive facial appearance, MIM# 300486) PMID:20528889 PMID:9582072
- OXR1 (oxidation resistance 1): green, (biallelic; Cerebellar hypoplasia/atrophy, epilepsy, and global developmental delay, MIM#	213000) PMID:31785787
- PCLO (piccolo presynaptic cytomatrix protein): green, (biallelic; Pontocerebellar hypoplasia, type 3, MIM#608027) PMID:25832664 PMID:40661989
- PI4KA (phosphatidylinositol 4-kinase alpha): green, (biallelic; Polymicrogyria, perisylvian, with cerebellar hypoplasia and arthrogryposis, MIM#	616531) PMID:25855803 PMID:34415322
- PIK3R5 (phosphoinositide-3-kinase regulatory subunit 5): red, (biallelic; Ataxia-oculomotor apraxia 3, OMIM #615217)
- PMM2 (phosphomannomutase 2): green, (biallelic; Congenital disorder of glycosylation, type Ia 212065) PMID:21541725
- PNPLA8 (patatin like domain 8, phospholipase A2): green, (biallelic; Complex neurodevelopmental disorder, MONDO:0100038, PNPLA8-related)
- POMGNT1 (protein O-linked mannose N-acetylglucosaminyltransferase 1 (beta 1,2-)): green, (biallelic; Muscular dystrophy-dystroglycanopathy (congenital with brain and eye anomalies), type A, 3 (MIM#253280)) PMID:19067344
- POMGNT2 (protein O-linked mannose N-acetylglucosaminyltransferase 2 (beta 1,4-)): green, (biallelic; Muscular dystrophy-dystroglycanopathy (congenital with brain and eye anomalies, type A, 8 (MIM#614830)) PMID:22958903 PMID:27066570
- POMT1 (protein O-mannosyltransferase 1): green, (biallelic; Muscular dystrophy-dystroglycanopathy (congenital with brain and eye anomalies), type A, 1 (MIM#236670); Muscular dystrophy-dystroglycanopathy (congenital with ) PMID:24491487 PMID:31311558
- POMT2 (protein O-mannosyltransferase 2): green, (biallelic; Muscular dystrophy-dystroglycanopathy (congenital with brain and eye anomalies), type A, 2 (MIM#613150); Muscular dystrophy-dystroglycanopathy (congenital with ) PMID:15894594 PMID:17634419
- PPIL1 (peptidylprolyl isomerase like 1): green, (biallelic; Pontocerebellar hypoplasia, type 14, MIM#	619301; microcephaly) PMID:33220177
- PPP1CB (protein phosphatase 1 catalytic subunit beta): red, (monoallelic; Noonan syndrome-like disorder with loose anagen hair 2 (MIM#617506)) PMID:27264673 PMID:28211982
- PRDM13 (PR/SET domain 13): green, (biallelic; Pontocerebellar hypoplasia, type 17, MIM# 619909; Cerebellar dysfunction, impaired intellectual development, and hypogonadotropic hypogonadism, MIM# 619761) PMID:34730112
- PTF1A (pancreas associated transcription factor 1a): green, (biallelic; Pancreatic and cerebellar agenesis, MIM#	609069) PMID:21749365 PMID:10507728
- PUS3 (pseudouridine synthase 3): red, (biallelic; Mental retardation, autosomal recessive 55 (MIM#617051)) PMID:27055666 PMID:30308082
- RAB11B (RAB11B, member RAS oncogene family): amber, (monoallelic; Neurodevelopmental disorder with ataxic gait, absent speech, and decreased cortical white matter (MIM#617807)) PMID:29106825
- RARS2 (arginyl-tRNA synthetase 2, mitochondrial): green, (biallelic; Pontocerebellar hypoplasia, type 6, MIM# 611523) PMID:17847012 PMID:20635367
- RBL2 (RB transcriptional corepressor like 2): red, (biallelic; Severe motor and cognitive impairment; Intellectual disability) PMID:32105419
- RELN (reelin): green, (biallelic; Lissencephaly 2 (Norman-Roberts type), MIM# 257320) PMID:27000652 PMID:35769015
- RFC4 (replication factor C subunit 4): green, (biallelic; Morimoto-Ryu-Malicdan neuromuscular syndrome, MIM# 621010)
- ROBO3 (roundabout guidance receptor 3): green, (biallelic; Gaze palsy, familial horizontal, with progressive scoliosis, 1 (MIM#607313)) PMID:15105459
- RXYLT1 (ribitol xylosyltransferase 1): green, (biallelic; Muscular dystrophy-dystroglycanopathy (congenital with brain and eye anomalies), type A, 10 (MIM#615041)) PMID:23217329
- SEPSECS (Sep (O-phosphoserine) tRNA:Sec (selenocysteine) tRNA synthase): green, (biallelic; Pontocerebellar hypoplasia type 2D, MIM# 613811) PMID:20920667 PMID:25044680
- SETD2 (SET domain containing 2, histone lysine methyltransferase): amber, (monoallelic; Luscan-Lumish syndrome (MIM#616831)) PMID:31643139 PMID:31474318
- SLC25A46 (solute carrier family 25 member 46): green, (biallelic; Pontocerebellar hypoplasia, type 1E, MIM# 619303) PMID:27543974 PMID:28637197
- SMPD4 (sphingomyelin phosphodiesterase 4): green, (biallelic; Neurodevelopmental disorder with microcephaly, arthrogryposis, and structural brain anomalies (MIM#618622)) PMID:31495489
- SNAPIN (SNAP associated protein): green, (biallelic; Neurodevelopmental disorder with structural brain abnormalities and craniofacial abnormalities, MIM# 621393) PMID:40930097 PMID:26539891
- SNX14 (sorting nexin 14): green, (biallelic; Spinocerebellar ataxia, autosomal recessive 20 (MIM#616354)) PMID:25439728 PMID:24501761
- SPTBN2 (spectrin beta, non-erythrocytic 2): green, (biallelic; Spinocerebellar ataxia, autosomal recessive 14, MIM# 615386) PMID:23236289 PMID:23838597
- TBC1D23 (TBC1 domain family member 23): green, (biallelic; Pontocerebellar hypoplasia, type 11, MIM# 617695) PMID:28823707 PMID:28823706
- TBCE (tubulin folding cofactor E): green, (biallelic; Encephalopathy, progressive, with amyotrophy and optic atrophy, OMIM #617207)
- TBCK (TBC1 domain containing kinase): amber, (biallelic; Hypotonia, infantile, with psychomotor retardation and characteristic facies 3 (MIM#616900)) PMID:27040692 PMID:30103036
- TERT (telomerase reverse transcriptase): amber, (biallelic; Autosomal Recessive Dyskeratosis Congenita 4 (MIM#613989)) PMID:17785587
- TINF2 (TERF1 interacting nuclear factor 2): green, (monoallelic; Dyskeratosis congenita, autosomal dominant 3 (MIM#613990); Revesz syndrome (MIM#268130)) PMID:18252230 PMID:18979121
- TOE1 (target of EGR1, exonuclease): green, (biallelic; Pontocerebellar hypoplasia, type 7, MIM# 614969) PMID:28092684
- TRAPPC6B (trafficking protein particle complex subunit 6B): red, (biallelic; Neurodevelopmental disorder with microcephaly, epilepsy, and brain atrophy (MIM#617862)) PMID:28626029 PMID:28397838
- TRIP4 (thyroid hormone receptor interactor 4): amber, (biallelic; cerebellar hypoplasia and spinal muscular atrophy (PCH1) and congenital bone fractures.)
- TSEN15 (tRNA splicing endonuclease subunit 15): green, (biallelic; Pontocerebellar hypoplasia, type 2F, MIM# 617026) PMID:25558065 PMID:27392077
- TSEN2 (tRNA splicing endonuclease subunit 2): green, (biallelic; Pontocerebellar hypoplasia type 2B, MIM# 612389) PMID:23562994 PMID:20952379
- TSEN34 (tRNA splicing endonuclease subunit 34): red, (biallelic; Pontocerebellar hypoplasia type 2C, MIM# 612390) PMID:18711368
- TSEN54 (tRNA splicing endonuclease subunit 54): green, (biallelic; Pontocerebellar hypoplasia type 2A, MIM# 277470; Pontocerebellar hypoplasia type 4, MIM# 225753) PMID:18711368 PMID:20956791
- TTC1 (tetratricopeptide repeat domain 1): red, (biallelic; Pontocerebellar hypoplasia, MONDO:0020135, TTC1-related) PMID:40879651
- TUBA1A (tubulin alpha 1a): red, (unknown; Lissencephaly 3, MIM# 611603)
- TUBA8 (tubulin alpha 8): red, (biallelic; Cortical dysplasia, complex, with other brain malformations 8, MIM# 613180) PMID:19896110 PMID:31481326
- TUBB (tubulin beta class I): amber, (monoallelic; Cortical dysplasia, complex, with other brain malformations 6 (MIM#615771)) PMID:23246003
- TUBB2B (tubulin beta 2B class IIb): amber, (monoallelic; Cortical dysplasia, complex, with other brain malformations 7, MIM# 610031) PMID:19465910
- TUBB3 (tubulin beta 3 class III): green, (monoallelic; Cortical dysplasia, complex, with other brain malformations 1, MIM# 614039)
- UFM1 (ubiquitin fold modifier 1): green, (biallelic; Leukodystrophy, hypomyelinating, 14, MIM# 617899) PMID:28931644 PMID:29868776
- VLDLR (very low density lipoprotein receptor): green, (biallelic; Cerebellar hypoplasia and mental retardation with or without quadrupedal locomotion 1, MIM# 224050) PMID:16080122 PMID:18326629
- VPS4A (vacuolar protein sorting 4 homolog A): green, (monoallelic; CIMDAG syndrome MIM# 619273) PMID:33186543 PMID:33186545
- VPS51 (VPS51 subunit of GARP complex): green, (biallelic; Pontocerebellar hypoplasia, type 13, MIM#	618606) PMID:40565173 PMID:30624672
- VPS53 (VPS53 subunit of GARP complex): green, (biallelic; Pontocerebellar hypoplasia, type 2E, MIM# 615851) PMID:24577744 PMID:30100179
- VRK1 (VRK serine/threonine kinase 1): green, (biallelic; Pontocerebellar hypoplasia type 1A, MIM# 607596) PMID:19646678 PMID:21937992
- WDR37 (WD repeat domain 37): green, (monoallelic; Neurooculocardiogenitourinary syndrome (MIM#618652)) PMID:31327508
- WDR81 (WD repeat domain 81): green, (biallelic; Cerebellar ataxia, mental retardation, and dysequilibrium syndrome 2) PMID:25558065 PMID:21885617
- WDR91 (WD repeat domain 91): red, (unknown)
- WSB2 (WD repeat and SOCS box containing 2): green, (biallelic; Luo-Agrawal neurodevelopmental syndrome, MIM# 621552)

Panel: Cerebellar and Pontocerebellar Hypoplasia
This panel was created by merging the panels used by VCGS and RMH and is a consensus panel maintained by both.
Parent terms: is a Neurology and neurodevelopmental disorders
